Organism: Homo sapiens
Source: GenCC gene-disease validity submissions

Genes (1):
- AHR (aryl hydrocarbon receptor): limited (autosomal recessive, Ambry Genetics)

Disease: foveal hypoplasia
Identifier: MONDO:0044203
